# GW775608X

Organism: Homo sapiens
Source: Probes & Drugs

Targets (21):
- PDXK (pyridoxal kinase): inhibitor; biochemical pActivity 6.23
- HSPB1 (heat shock protein family B (small) member 1): cellular pActivity 7.57
- MAPK1 (mitogen-activated protein kinase 1): inhibitor; biochemical pActivity 6.13
- PIK3CG (phosphatidylinositol-4,5-bisphosphate 3-kinase catalytic subunit gamma): inhibitor; biochemical pActivity 5.93
- CAMK2G (calcium/calmodulin dependent protein kinase II gamma): inhibitor; biochemical pActivity 6.49
- MAPK11 (mitogen-activated protein kinase 11): inhibitor; biochemical pActivity 6.47
- FES (FES proto-oncogene, tyrosine kinase): inhibitor; biochemical pActivity 5.94
- FN3KRP (fructosamine 3 kinase related protein): inhibitor; biochemical pActivity 6.44
- MAPK14 (mitogen-activated protein kinase 14): inhibitor; biochemical pActivity 6.91; cellular pActivity 8.22
- MAPK12 (mitogen-activated protein kinase 12): biochemical pActivity 8.22
- NUAK1 (NUAK family kinase 1): inhibitor; biochemical pActivity 6.02
- MAPK13 (mitogen-activated protein kinase 13): biochemical pActivity 8.22
- ACOX1 (acyl-CoA oxidase 1): inhibitor; biochemical pActivity 6.09
- CAMK2D (calcium/calmodulin dependent protein kinase II delta): inhibitor; biochemical pActivity 6.68
- DDR1 (discoidin domain receptor tyrosine kinase 1): inhibitor; biochemical pActivity 5.82
- AAK1 (AP2 associated kinase 1): inhibitor; biochemical pActivity 5.74
- MAPK9 (mitogen-activated protein kinase 9): inhibitor; biochemical pActivity 5.96
- AIFM1 (apoptosis inducing factor mitochondria associated 1): inhibitor; biochemical pActivity 6.32
- NQO2 (N-ribosyldihydronicotinamide:quinone dehydrogenase 2): inhibitor; biochemical pActivity 6.03
- PRKCA (protein kinase C alpha): inhibitor; biochemical pActivity 5.61
- NEK2 (NIMA related kinase 2): inhibitor; biochemical pActivity 5.85
